GO term: interleukin-12 receptor binding
Species: Rattus norvegicus
Database: Gene Ontology annotations
Description: Binding to an interleukin-12 receptor.
Identifier: GO:0005143
Parent terms: is a cytokine receptor binding; is a growth factor receptor binding
Aspect: molecular function
Evidence codes: IBA biological aspect of ancestor; IEA electronic annotation; ISO sequence orthology

Genes annotated directly (5):
- Il23r (interleukin 23 receptor): contributes to, IBA; ISO
- Il12rb1 (interleukin 12 receptor subunit beta 1): contributes to, ISO
- Il12a (interleukin 12A): enables, IEA; IBA
- Jak2 (Janus kinase 2): enables, IEA; ISO
- Il12b (interleukin 12B): enables, IBA
